Organism: Homo sapiens
Source: miEAA, NPInter precursor

microRNAs (2):
hsa-mir-196a-2 hsa-mir-29c

microRNA set: ARRB2
